microRNA set: DOT1L
Species: Homo sapiens
Database: miEAA, TransmiR Transcription factors precursor

microRNAs (2):
- hsa-mir-12136
- hsa-mir-4485
